Organism: Gallus gallus
Source: Gene Ontology annotations
Aspect: molecular function
Evidence codes: IBA biological aspect of ancestor; IEA electronic annotation

Genes annotated directly (1):
- HIBADH: enables, IEA; IBA

GO term: 3-hydroxyisobutyrate dehydrogenase activity
Catalysis of the reaction: 3-hydroxy-2-methylpropanoate + NAD+ = 2-methyl-3-oxopropanoate + NADH + H+.
Identifier: GO:0008442
Parent terms: is a oxidoreductase activity, acting on the CH-OH group of donors, NAD or NADP as acceptor
